Organism: Homo sapiens
Source: ChEA3 tissue library, pancreas
Content: genes co-expressed with the factor in samples of this tissue

Co-expressed genes (300):
ATM, CEPT1, ELP1, ZNF132, VPS50, ZNF235, OMA1, SLF2, HEATR3, DMXL2, SKIC3, ZNF81, EDRF1, RABEP1, ZZZ3, KRIT1, ZNF547, NSUN6, MGA, MED23, ZBED8, ZBTB11, THNSL1, HPS5, LTN1,
NUP133, BIRC6, INTS2, INPP4A, CPSF2, MAP3K4, FBXL4, UBA6, ZFP62, ETNK1, UBR2, TASOR2, PCNX1, TADA2A, FRYL, SRBD1, SETX, HERC1, GALK2, PPM1K, WASHC4, SENP5, NUP210L, GOLGA8N, ZFP30,
UBR1, NBPF1, TMEM260, PARG, CLASP2, FAN1, TRIM23, SPICE1, HSD17B7, PAPOLG, VPS45, PTCD3, IMPG2, GLS, LYST, TASOR, ZNF623, MINDY3, ZNF45, ZFP90, CUL4A, ELP3, MON2, WDR47, BBS2,
MTREX, TAS2R31, ZNF23, ZNF619, DYNC1LI2, TTC21B, APPBP2, BBS7, SPIN3, GDI2, ZNF615, CMTR2, HEATR5B, TRPM7, RANBP2, ZNF12, RAB3GAP2, KIAA0586, ANAPC4, PMS1, ZNF75D, IARS1, RBL2, HLCS, TRMT13,
SYNJ2BP, HSDL1, RP11-411B6.6, CSTF3, ADAM20, SIKE1, ZNF225, BBS10, GOLGA8S, LIN7C, OTUD3, SMCHD1, POLK, LARS1, ELP2, ZNF14, FPGT, TDRKH, FASTKD1, VPS41, RNF14, CNIH3, ZBTB41, KBTBD6, TAF1,
ADAM20P1, ZNF322, MPHOSPH9, TRMT1L, ZNF512, RGS4, ZNF234, RBBP5, ATR, AC240274.1, FBXO38, ZNF630, TAF2, SCFD1, GPR61, TPP2, ZNF84, ZNF2, PIKFYVE, ERCC6, EXOC2, CRNKL1, MTERF2, DCAF6, FOXN2,
NUP58, UHRF2, TBCEL, ZNF252P, ZRANB3, ACAD11, ABCA11P, RP11-113D6.10, ZNF417, ORC2, ICE2, OR5BK1P, FNDC3A, ZFP2, MBLAC2, KBTBD7, IFT80, ERGIC2, TANGO6, HCFC2, C11orf65, SLC35F5, ZNF879, MSANTD4, HEMK2,
ZNF852, ZNF343, OR52L1, ZNF449, EPS15, ACAD8, GIN1, ZNF28, ABCD3, ZNF441, ZFP14, RAPGEF6, PPWD1, NDUFS1, FAM120C, SUCLA2, UBE2W, OGT, GPHRB, HSPA4L, PFKM, VPS35, ZDHHC21, BRWD1, ZNF572,
RECQL, CSTF2T, DNAH14, ZNF559-ZNF177, MYCBP2, ZNF248, ZMYM4, ACAT1, SOCS4, ZKSCAN7, SUGT1, IQCJ, RLIM, LONP2, RP11-403I13.4, TLCD4-RWDD3, USP34, DMXL1, ZKSCAN5, EYA3, DBT, FOCAD, RP11-210N13.1, ATP8B2, ZBED8L,
GOPC, ZNF17, ZFYVE16, CNTN1, NBAS, ZNF250, CACUL1, DNAJC13, AKT3, LNPEP, RBM39, DCUN1D4, BIVM, HEATR5A, ZNF181, PDHX, FLG2, PPP4R3B, ZNF485, METTL25, MIB1, DOCK7, ASXL3, HECTD2, ZFP1,
ZNF182, ERCC6L2, FAM238B, ZNF41, ZNF25, VWA8, CAND1, GIGYF2, NCBP1, DENND4C, IBTK, PLK2, TRAPPC8, KRABD2, SNX13, ANXA6, ZNF772, USP45, UBE2L5, LEO1, MFN1, ABHD10, WDR5B, TOGARAM1, RNGTT,
TMEM132B, SENP7, CKAP2P1, MAP3K15, TRAPPC6B, COPB2, AF213884.1, CEP78, ZNF484, TP53BP1, ADGRG5, PTPN20, CHM, ZNF510, TRIM64EP, ARL14EP, ANKRD31, NEK9, AC026369.1, AC091813.2, WDR7, DNAJA2, EXOC5, ATF2, ATP6V1D

Transcription factor: ZNF594 (zinc finger protein 594)
